Organism: Homo sapiens
Source: ChEA3 tissue library, prostate
Content: genes co-expressed with the factor in samples of this tissue

Co-expressed genes (300):
ELF2 ZNF407 TET2 INO80D VMP1 SMG1P1 ZNF451 SMG1P3 RALGAPA1 ATXN7 RP11-274B21.1 BIRC6 RC3H1 LRRTM2 RUFY3 WDFY3 SMG1 AFF1 HELB ARIH1 ETF1P2 ZNF417 MGA CRYBG3 TNRC6B
ZNF141 NFAT5 BLTP1 AFF4 CHD9 KMT2C UTY RGPD5 USP34 ZNF462 MYO9A CA5B CHD2 ZFP36 ATP5PDP4 DENND4A ZNF586 RBM47 CPLANE1 AASS SETX UTRN CFLAR DYRK1A ZNF782
ANKRD36 ERCC6L2 BAZ2B RGPD6 RP11-437B10.1 SCAF8 ZNF483 ZNF562 ZNF808 ATAD2B RPL29P14 BRWD1 NPIPB4 EXOSC6 MIDEAS REV3L REL YPEL2 ZBED6 KMT2A RASGEF1B XRN1 SPATA31G1 HOOK3 BRAF
SOCS2 RP11-16E23.4 KANSL1 IRF1 ZNF354B RP11-631M6.3 MBD5 TULP4 SBF2 SENP5 HMBOX1 ALMS1 PER2 SMAD2 RP11-473O4.1 ATXN1 DIP2C-AS1 ZNF264 RP11-188C12.2 EMP1 ZNF841 ZNF587B ARID1B GTF2IP7 CENPC
AFG2A AC010240.2 HELZ CARINH KCNJ10 AC002366.3 CCSER1 SPIDR BACH1 ZNF292 SPDYE16 ZNF507 HERC1 SMG1P7 SETD2 TRIB1 RGPD8 INTS6 MACF1 POU5F2 RP11-9J18.1 DICER1 JMJD1C IRGQ MPDZ
PCF11 ZNF277 ZNF331 NFKBIZ TSC22D2 USF3 RNF169 AC009060.1 PHC3 ZNF91 VPS13D ARRDC3 RORA SHPRH SECISBP2 DOP1A SYNE2 VPS13C LATS1 ASH1L NFATC2 TIGD1 MDM4 MAML2 RLIM
GPATCH2L ZNF440 ARID5B RAPGEF2 RP11-613M10.9 NKTR FAM120B RNF144B KLF6 ATG2B EP300 TATDN1P1 ADGRV1 FAM133B UBN2 FBXL20 AKAP13 CNKSR3 PATJ ANKRD36B AC073333.1 PLEKHA5 NPM1P26 AC010970.2 NOTCH2NLA
TVP23C LPP GOLGB1 ACOT11 SETBP1 RFFL SPATA6L IL6ST RANBP2 AAK1 CCDC125 HIPK3 UNC80 ATXN3 SPG11 ZBTB20 TACC1 MON2 ARID2 AOPEP CPEB4 CHD6 BPTF ZNF334 ZNF160
THADA MED13L AGO3 FOSB ATM LRRC37A3 KIAA0825 TAOK1 ARHGEF12 NOPCHAP1 ABCA5 AHI1 RELCH CHD1 SLC22A5 ZNF708 CLASP2 LRRC4 MPV17L RP11-124L9.2 COA1 UNC5C PAPPA WDR27 NBEA
ZNF814 NIPBL TBCK ZNF280D HLA-L TAB3 LCOR ZNF493 TSSC2 TC2N ATXN2 LRCH3 HIVEP1 AC092881.1 NT5DC3 CSPG4P12 FRYL DPY19L3 FNIP1 GOLGA2P5 N4BP2L2 ATXN7L1 CCDC144BP KDM4C FGF13
EGR1 ITPKC ALPK1 ZNF426 KAT6A PHACTR2 GAN FARP1 FAM241A ZNF236 ZNF621 ZNF470 ESCO1 CC2D2A DMXL1 PARD3B PDE7A CDKL5 ZNF431 SPDYE5 GRK3 KMT2E PLEKHM3 AC017081.1 AC017081.3
SYTL4 MAGI1 PIGL RREB1 MAML3 LIG3 SENP6 OLA1P3 PLA2R1 FAM47E FNIP2 ZNF333 NDEL1 PDLIM3 ZBTB37 MAP3K2 CYB5R4 ZNF721 MAP3K4 ERVW-1 ZNF274 VPS53 ANKRD44 GCC2 UBR1

Transcription factor: ZNF460 (zinc finger protein 460)
